GO term: G protein-coupled receptor signaling pathway, coupled to cyclic nucleotide second messenger
Species: Caenorhabditis elegans
Database: Gene Ontology annotations
Description: A G protein-coupled receptor signaling pathway in which the signal is transmitted via the activation or inhibition of a nucleotide cyclase activity and a subsequent change in the concentration of a cyclic nucleotide.
Identifier: GO:0007187
Synonyms: G protein signaling, coupled to cyclic nucleotide second messenger; G protein signalling, coupled to cyclic nucleotide second messenger; G-protein coupled receptor signaling pathway, coupled to cyclic nucleotide second messenger; G-protein signaling, coupled to cyclic nucleotide second messenger; G-protein signalling, coupled to cyclic nucleotide second messenger; GPCR signaling pathway via cyclic nucleotide second messenger
Parent terms: is a G protein-coupled receptor signaling pathway
Child terms with annotated genes: G protein-coupled receptor signaling pathway coupled to cGMP nucleotide second messenger (2)
Aspect: biological process
Evidence codes: IBA biological aspect of ancestor

Genes annotated directly: involved in, IBA (14):
gar-2, gar-1, dop-1, tag-89, tyra-3, octr-1, dop-4, ser-3, ser-7, dop-6, gar-3, dop-2, ser-6, dop-5

Further genes annotated to more specific terms (2):
tax-2, tax-4
